# orotidine-5'-phosphate decarboxylase activity

Organism: Nakaseomyces glabratus CBS 138
Source: Gene Ontology annotations
Aspect: molecular function
Evidence codes: IGI genetic interaction; ISA sequence alignment

Catalysis of the reaction: H+ + orotidine 5'-phosphate = CO2 + UMP.

Genes annotated directly (1):
- URA3 (orotidine-5'-phosphate decarboxylase): enables, IGI with SGD:S000000747 PMID:8181748; ISA PMID:8181748

Identifier: GO:0004590
Parent terms: is a carboxy-lyase activity
